Gene list: Mammary Tumorigenesis
Species: Homo sapiens
Database: Enrichr library DisGeNET
Set type: genes associated with a disease
Resource: https://www.disgenet.org

Genes (175):
PCNA, CKS1BP7, S100A6, HTATIP2, CDC42, UBE2K, PTTG1, S100A4, CDC7, BCL2, BRCA2, CCND1, FOXO3, RHBDF1, MIR23A, PIK3CG, GLI1, CDKN1B, WNT1, ALOX5, ESR1, FABP5, MIR221, PARP1, CARD16,
SLC2A4RG, NDN, MIR375, CDC25A, BCL9L, CSF1, TNFRSF11A, APC, RASD1, CEBPD, KRAS, ELANE, STAT3, LPA, HCAR2, JAK2, GATA3, PLA2G4A, PPIG, CDKN2B, PTEN, JMJD6, PTHLH, DECR1, MELK,
NCOA1, CHEK2, CAV1, PPARG, GAB2, VTCN1, EREG, MCM3AP, RB1, GDE1, MET, TNC, TSHZ2, HMGA2, PALB2, TGFA, MMRN1, NOTCH1, PGR, DMP1, AHSG, ST3GAL1, FOXO1, EGFR, CD151,
ARHGEF2, STAT5A, INTS6, IRS2, INTS2, PELP1, LEP, BNIP3, UBE3A, CXCL8, TAFAZZIN, SNCG, PIK3CA, NRAS, LDLR, SIX1, VEGFA, MMP7, MST1R, FGFR1, SAI1, MTOR, TIAM1, ERBB2, PAK4,
CCNG1, RNF41, HRAS, CCR7, EIF3E, WAS, GRB2, MIR34C, SLC22A3, RARA, GNL3, CTNNB1, CSNK2A2, GH1, MIR18A, NCOA3, KLF4, OGG1, BRCA1, TFAP2C, TIMM8A, CKS1B, ERBB4, CDKN2A, MYC,
PTGS2, S100A7, AFF3, IL24, MUC1, PLB1, LIG4, PIK3CD, RASSF7, PRL, NEURL1, MLRL, PTGES, IGF1, FLOT2, MIR183, FGF4, MT-CO2, IQGAP1, RND1, TP53, ETV4, DNMT1, ENPP2, INTS1,
POSTN, MAT1A, FGF3, CYP1B1, AKT1, CST6, CRIPTO, PREX1, MDM2, CCN2, PIK3CB, SLC5A8, ERBB3, UBE2S, BECN1, GOT2, ACAT1, NEU1, CHEK1, AHR, PPM1D, AREG, SRC, PPP1R1B, BCCIP
